Organism: Sus scrofa
Source: Gene Ontology annotations
Aspect: biological process
Evidence codes: IEA electronic annotation

Genes annotated directly (1):
- PELO: involved in, IEA

Further genes annotated to more specific terms (39):
A0A8W4FAS7, ARMC5, DIS3, EXOSC2, EXOSC3, EXOSC4, EXOSC6, EXOSC7, EXOSC8, EXOSC9, HNRNPM, INTS1, INTS10, INTS11, INTS12, INTS13, INTS14, INTS15, INTS2, INTS3, INTS4, INTS5, INTS6, INTS7, INTS8,
INTS9, MAGOH, MAGOHB, PPP2CA, PPP2R1A, RBX1, REXO2, SUPV3L1, SWT1, TRNT1, WDR82, XRN1, ZC3H4, ZCCHC7

GO term: RNA surveillance
A process that identifies and degrades defective or aberrant RNAs.
Identifier: GO:0071025
Synonyms: aberrant RNA catabolic process; RNA quality control
Parent terms: is a RNA catabolic process
Child terms with annotated genes: cytoplasmic RNA surveillance (2); nuclear RNA surveillance (36); tRNA surveillance (7)
